PMC6042247-NIHMS966841-supplement-Sup Table 2.xlsx-Gene Sets-MAPK15 MAPK15
Homo sapiens, Enrichr library Rummagene kinases

Study: PMC6042247
Set type: gene sets mined from supplementary tables of open-access papers
Resource: https://rummagene.com/

Genes (29):
- NQO2 (N-ribosyldihydronicotinamide:quinone dehydrogenase 2)
- TM7SF3 (transmembrane 7 superfamily member 3)
- PRSS3 (serine protease 3)
- CYP2E1 (cytochrome P450 family 2 subfamily E member 1)
- PRSS1 (serine protease 1)
- EFS (embryonal Fyn-associated substrate)
- MXD3 (MAX dimerization protein 3)
- NDUFS3 (NADH:ubiquinone oxidoreductase core subunit S3)
- CDC25A (cell division cycle 25A)
- PRSS2 (serine protease 2)
- GALM (galactose mutarotase)
- ARHGAP44 (Rho GTPase activating protein 44)
- VDR (vitamin D receptor)
- ENG (endoglin)
- BCL2L11 (BCL2 like 11)
- LDHC (lactate dehydrogenase C)
- SMAD3 (SMAD family member 3)
- TUFM (Tu translation elongation factor, mitochondrial)
- FAM3D (FAM3 metabolism regulating signaling molecule D)
- NEUROG3 (neurogenin 3)
- ELF1 (E74 like ETS transcription factor 1)
- P2RX4 (purinergic receptor P2X 4)
- LRIG1 (leucine rich repeats and immunoglobulin like domains 1)
- B4GALT4 (beta-1,4-galactosyltransferase 4)
- PRSS3P2 (PRSS3 pseudogene 2)
- PPIF (peptidylprolyl isomerase F)
- NLGN3 (neuroligin 3)
- PRR15 (proline rich 15)
- IL2RB (interleukin 2 receptor subunit beta)
